X-linked immunodeficiency with magnesium defect, Epstein-Barr virus infection, and neoplasia
Caenorhabditis elegans, Alliance of Genome Resources disease annotations

A T cell deficiency that is characterized by CD4 lymphopenia, severe chronic viral infections, and defective T-lymphocyte activation in males and has material basis in X-linked inheritance of mutations in the gene encoding magnesium transporter-1 (MAGT1).

Identifier: DOID:0080319
Synonyms: XMEN
Parent terms: is a lymphoproliferative syndrome; is a X-linked recessive disease; is a disease of cellular proliferation; is a Epstein-Barr virus infectious disease; is a autoimmune disease; is a lymphopenia; is a combined T cell and B cell immunodeficiency
Evidence codes: IEA electronic annotation

Associated genes (1):
- ZK686.3 (putative dolichyl-diphosphooligosaccharide--protein glycosyltransferase subunit 3): implicated via orthology, IEA based on MAGT1 (Hsa)
